regulation of calcium ion import across plasma membrane
Homo sapiens, Gene Ontology annotations

Any process that modulates the frequency, rate or extent of calcium ion import across plasma membrane.

Identifier: GO:1905664
Parent terms: is a regulation of calcium ion import; is a regulation of calcium ion transmembrane transport
Regulates: regulates calcium ion import across plasma membrane
Child terms with annotated genes: positive regulation of calcium ion import across plasma membrane (10); negative regulation of calcium ion import across plasma membrane (8)
Aspect: biological process
Evidence codes: IDA direct assay; IEA electronic annotation; ISS sequence or structural similarity

Genes annotated directly (3):
- FYN (FYN proto-oncogene, Src family tyrosine kinase): involved in, ISS (occurs in cerebral cortex neuron; part of cellular response to amyloid-beta); IEA
- KCNN4 (potassium calcium-activated channel subfamily N member 4): involved in, IDA PMID:17157250; IDA PMID:18796614; IDA PMID:26418693
- PRNP (prion protein (Kanno blood group)): involved in, ISS (occurs in cerebral cortex neuron; part of response to amyloid-beta); IEA

Further genes annotated to more specific terms (13):
PPP3CC PPP3CA P2RX5 MIR200C AKAP5 PPP3CB P2RX1 GRM6 MIR208B PPP3R1 MS4A1 PPP3R2 MIR208A
